# congenital amegakaryocytic thrombocytopenia

Organism: Xenopus tropicalis
Source: Alliance of Genome Resources disease annotations
Evidence codes: IEA electronic annotation

A thrombocytopenia that is characterized by a severe reduction in megakaryocyte and platelet numbers.

Associated genes (1):
- mpl (MPL proto-oncogene, thrombopoietin receptor): implicated via orthology, IEA based on Mpl (Mmu), mpl (Dre)

Further genes annotated to more specific terms (1):
- thpo (thrombopoietin)

Identifier: DOID:0090118
Synonyms: CAMT; congenital amegakaryocytic thrombocytopenic purpura
Parent terms: is a autosomal recessive disease; is a physical disorder; is a thrombocytopenia
Child terms with annotated genes: congenital amegakaryocytic thrombocytopenia 2 (1); congenital amegakaryocytic thrombocytopenia 1 (1)
